GO term: gap junction
Species: Xenopus tropicalis
Database: Gene Ontology annotations
Description: A cell-cell junction composed of pannexins or innexins and connexins, two different families of channel-forming proteins.
Identifier: GO:0005921
Synonyms: communicating junction; gap junction macula; gap junction plaque; macula communicans; zonula communicans
Parent terms: is a cell-cell junction
Child terms with annotated genes: connexin complex (26)
Aspect: cellular component
Evidence codes: IEA electronic annotation

Genes annotated directly: located in, IEA (29):
gjb2, specc1l, panx1, ccn3, LOC101734565, gja1, gjd4, gja4, gjb3, gja8, gja9, LOC100494762, gja5, gjd2, gja4.2, ccn4, gjb4, gja7, gjc1, gjd3, gjb1, XB5805949, panx2, gjc2, gja3,
gjb7, MGC69466, gja10, tjp1

Further genes annotated to more specific terms (3):
gje1, LOC101735095, LOC116407569
